heparan sulfate proteoglycan catabolic process
Xenopus tropicalis, Gene Ontology annotations

The chemical reactions and pathways resulting in the breakdown of heparan sulfate proteoglycans, which consist of a core protein linked to a heparan sulfate glycosaminoglycan. The heparan sulfate chain is composed of the repeating disaccharide unit beta-(1,4)-N-acetyl-D-glucosamine-alpha-(1,4)-hexuronic acid, the former being either sulfated or deacetylated on its amino group as well as sulfated on one of its hydroxyl groups, and the latter being a mixture of sulfated and nonsulfated D-glucuronic and L-iduronic acids.

Identifier: GO:0030200
Synonyms: heparan sulfate proteoglycan breakdown; heparan sulfate proteoglycan catabolism; heparan sulfate proteoglycan degradation; heparan sulphate proteoglycan catabolic process; heparan sulphate proteoglycan catabolism
Parent terms: is a proteoglycan catabolic process; is a heparan sulfate proteoglycan metabolic process
Aspect: biological process
Evidence codes: IBA biological aspect of ancestor; IEA electronic annotation

Genes annotated directly (1):
- gns (glucosamine (N-acetyl)-6-sulfatase): acts upstream of or within, IEA | involved in, IBA

Genes annotated directly: involved in, IBA (4):
gusb, sgsh, sulf2, sulf1
